# Cbl+CysB

Organism: Escherichia coli K-12
Source: iModulonDB, PRECISE 278
Method: independent component analysis of RNA-seq profiles; genes with weights of opposite sign move in opposite directions

Genes (10):
- ssuE (NADPH-dependent FMN reductase): weight +0.223
- tauA (taurine ABC transporter periplasmic binding protein): weight +0.218
- tauC (taurine ABC transporter membrane subunit): weight +0.217
- tauB (taurine ABC transporter ATP binding subunit): weight +0.195
- tauD (taurine dioxygenase): weight +0.178
- ssuA (aliphatic sulfonate ABC transporter periplasmic binding protein): weight +0.177
- ssuD (FMNH2-dependent alkanesulfonate monooxygenase): weight +0.171
- ssuC (aliphatic sulfonate ABC transporter membrane subunit): weight +0.162
- sbp (sulfate/thiosulfate ABC transporter periplasmic binding protein Sbp): weight +0.151
- iraD (anti-adaptor protein IraD): weight +0.106

Regulator: Cbl and CysB
Function: Aliphatic sulfonate utilization
Category: Miscellaneous Metabolism
